DIAMIDE
Homo sapiens, DGIdb

Targets (6):
- CBX1 (chromobox 1): DTC
- EHMT2 (euchromatic histone lysine methyltransferase 2): DTC
- MAPT (microtubule associated protein tau): DTC
- MPHOSPH8 (M-phase phosphoprotein 8): DTC
- RGS4 (regulator of G protein signaling 4): DTC
- VDR (vitamin D receptor): DTC
